mature B cell differentiation involved in immune response
Bos taurus, Gene Ontology annotations

The process in which a naive B cell acquires the specialized features of a mature or memory B cell during an immune response.

Identifier: GO:0002313
Parent terms: is a B cell activation involved in immune response; is a mature B cell differentiation
Child terms with annotated genes: germinal center B cell differentiation (4); marginal zone B cell differentiation (6); follicular B cell differentiation (1); plasma cell differentiation (1); memory B cell differentiation (1)
Aspect: biological process
Evidence codes: IEA electronic annotation; ISS sequence or structural similarity

Genes annotated directly (1):
- GPR183 (G protein-coupled receptor 183): involved in, ISS; IEA

Further genes annotated to more specific terms (12):
DOCK10, POU2AF1, IL21, LFNG, PTK2B, NOTCH2, PHF14, DLL1, NFKBIZ, IRF8, ST3GAL1, MFNG
